Organism: Homo sapiens
Source: DisGeNET, all sources
Class: Neoplastic Process

Score 0.1 to 0.3 (1):
FH

Score below 0.1, mostly text-mined (5):
- ABL1 (ABL proto-oncogene 1, non-receptor tyrosine kinase)
- GABPA (GA binding protein transcription factor subunit alpha)
- NFE2L2 (NFE2 like bZIP transcription factor 2)
- PTPN12 (protein tyrosine phosphatase non-receptor type 12)
- AKR1B10 (aldo-keto reductase family 1 member B10)

Disease: Papillary renal cell carcinoma type 2
UMLS: C1336840
